Organism: Homo sapiens
Source: Harmonizome dataset DISEASES Text-mining Gene-Disease Association Evidence Scores
Set type: disease
Association: gene-disease associations from automated text-mining of biomedical literature
Measurement: association by text-mining

Genes (16):
- OAF (out at first homolog)
- IGLV9-49 (immunoglobulin lambda variable 9-49)
- CYS1 (cystin 1)
- GYPA (glycophorin A (MNS blood group))
- NCOA1 (nuclear receptor coactivator 1)
- LYVE1 (lymphatic vessel endothelial hyaluronan receptor 1)
- LDHA (lactate dehydrogenase A)
- IRF6 (interferon regulatory factor 6)
- PDPN (podoplanin)
- MUC5B (mucin 5B, oligomeric mucus/gel-forming)
- MPO (myeloperoxidase)
- PRTN3 (proteinase 3)
- SYP (synaptophysin)
- CXCL8 (C-X-C motif chemokine ligand 8)
- RNASE3 (ribonuclease A family member 3)
- F8 (coagulation factor VIII)

Set: chronic maxillary sinusitis
A maxillary sinusitis which lasts for 12 weeks or more. (Human Disease Ontology, DOID_10792)
